Organism: Rattus norvegicus
Source: Alliance of Genome Resources disease annotations
Evidence codes: IEA electronic annotation

Associated genes (1):
- Irf8 (interferon regulatory factor 8): implicated via orthology, IEA based on IRF8 (Hsa)

Disease: immunodeficiency 32B
A monocyte, dendritic cell, and NK cell deficiency characterized by defects in monocyte, dendritic cell, and natural killer (NK) cell development or function resulting recurrent infections particularly viral nfections that has material basis in homozygous or compound heterozygous mutation in the IRF8 gene on chromosome 16q24.1.
Identifier: DOID:0111985
Synonyms: IMD32B; IMMUNODEFICIENCY 32B, MONOCYTE AND DENDRITIC CELL DEFICIENCY, AUTOSOMAL RECESSIVE; IRF8 DEFICIENCY, AUTOSOMAL RECESSIVE; monocyte and dendritic cell deficiency, autosomal recessive
Parent terms: is a autosomal recessive disease; is a monocyte, dendritic cell, and NK cell deficiency; is a leukocyte disease
